Organism: Candida albicans SC5314
Source: Gene Ontology annotations
Aspect: biological process
Evidence codes: IMP mutant phenotype

Genes annotated directly (1):
- PSY4: acts upstream of or within, IMP PMID:28967545

GO term: negative regulation of DNA damage checkpoint
Any process that stops, prevents, or reduces the frequency, rate or extent of a DNA damage checkpoint.
Identifier: GO:2000002
Parent terms: is a negative regulation of cell cycle checkpoint; is a regulation of DNA damage checkpoint
Regulates: negatively regulates DNA damage checkpoint signaling
